WDR97 (Homo sapiens): relations recorded in curated interaction databases

WDR97 interacts with DUSP23 (BioGRID) [PMID 28675297]; EYA3 (BioGRID) [PMID 28675297]; FBXW7 (IntAct/BioGRID) [PMID 16169070]; MTMR2 (BioGRID) [PMID 28675297].